Organism: Rattus norvegicus
Source: miEAA, miRWalk GO mature

microRNAs (11):
- rno-miR-23b-3p
- rno-miR-30b-5p
- rno-miR-290
- rno-miR-146a-5p
- rno-miR-30e-5p
- rno-miR-30c-5p
- rno-miR-29a-3p
- rno-miR-130a-3p
- rno-miR-382-5p
- rno-miR-30d-5p
- rno-miR-30a-5p

microRNA set: GO0007179 transforming growth factor beta receptor signaling pathway
